GO term: tRNA nucleoside ribose methylation
Species: Escherichia coli K-12
Database: Gene Ontology annotations
Description: The process that results in the modification of the sugar of a nucleoside in tRNA at the 2'O position.
Identifier: GO:0002128
Parent terms: is a tRNA methylation
Child terms with annotated genes: wobble position ribose methylation (1); tRNA guanine ribose methylation (1)
Aspect: biological process
Evidence codes: IBA biological aspect of ancestor; IMP mutant phenotype

Genes annotated directly (2):
- yjtD (putative tRNA/rRNA methyltransferase YjtD): involved in, IBA
- trmJ (tRNA Cm32/Um32 methyltransferase): acts upstream of or within, IMP PMID:16848900 | involved in, IBA

Further genes annotated to more specific terms (2):
trmH, trmL
